COL4A5 (Homo sapiens): relations recorded in MSigDB transcription factor motif sets

COL4A5 has its expression controlled by E4F1; FOXN1; FOXO4; HNF1A; HSF1; MAZ; MYOG; PBX1; POU2F1; SOX5; SP1; TEAD1; VSX1.